DAOA (Homo sapiens): relations recorded in curated interaction databases

DAOA interacts with DAO (BioGRID/HPRD) [PMID 12364586, 18544534]; DDAH2 (BioGRID) [PMID 33961781].